Drosophila subobscura: curated Gene Ontology annotations
Source: UniProt-GOA
Evidence codes: ISS sequence or structural similarity; ND no data

2 iron, 2 sulfur cluster binding (molecular function, GO:0051537)
- Xdh (Xanthine dehydrogenase): enables, ISS

DNA binding (molecular function, GO:0003677)
- Antp (Homeotic protein antennapedia): enables, ISS PMID:1358753

alpha-amylase activity (molecular function, GO:0004556)
- Amyrel (Alpha-amylase-related protein): enables, ISS

cytochrome-c oxidase activity (molecular function, GO:0004129)
- mt:CoII (Cytochrome c oxidase subunit 2): enables, ISS

flavin adenine dinucleotide binding (molecular function, GO:0050660)
- Xdh: enables, ISS

molecular_function (molecular function, GO:0003674)
- bcn92 (LYR motif-containing protein 4 homolog): enables, ND

molybdopterin cofactor binding (molecular function, GO:0043546)
- Xdh: enables, ISS

xanthine dehydrogenase activity (molecular function, GO:0004854)
- Xdh: enables, ISS

cellular_component (cellular component, GO:0005575)
- bcn92: is active in, ND

cytoplasm (cellular component, GO:0005737)
- Sxl (Protein sex-lethal): located in, ISS

mitochondrial inner membrane (cellular component, GO:0005743)
- mt:Cyt-b (Cytochrome b): located in, ISS
- mt:CoII: located in, ISS

mitochondrion (cellular component, GO:0005739)
- bcn92: located in, ISS

muscle myosin complex (cellular component, GO:0005859)
- Mlc1 (Myosin alkali light chain 1): part of, ISS PMID:3106119

nucleus (cellular component, GO:0005634)
- Sxl: located in, ISS
- Antp: located in, ISS PMID:1358753

anterior/posterior axis specification (biological process, GO:0009948)
- Antp: involved in, ISS PMID:1358753

biological_process (biological process, GO:0008150)
- bcn92: involved in, ND

specification of segmental identity, thorax (biological process, GO:0007384)
- Antp: involved in, ISS PMID:1358753

xanthine catabolic process (biological process, GO:0009115)
- Xdh: involved in, ISS
